Gene list: Gracilis_muscle
Species: Homo sapiens
Database: Enrichr library Jensen TISSUES
Set type: genes or proteins expressed in a tissue or cell type
Resource: http://tissues.jensenlab.org/

Genes (13):
- 5S
- AP4E1 (adaptor related protein complex 4 subunit epsilon 1)
- AP4S1 (adaptor related protein complex 4 subunit sigma 1)
- AP5Z1 (adaptor related protein complex 5 subunit zeta 1)
- C6orf15 (chromosome 6 open reading frame 15)
- CSNK1G3 (casein kinase 1 gamma 3)
- DAO (D-amino acid oxidase)
- FA2H (fatty acid 2-hydroxylase)
- MT-TY (mitochondrially encoded tRNA tyrosine)
- PISD (phosphatidylserine decarboxylase)
- PTBP2 (polypyrimidine tract binding protein 2)
- TRS-GCT4
- VPS37A (VPS37A subunit of ESCRT-I)
